Pulmonary venoocclusive disease
Homo sapiens, Enrichr library Rare Diseases AutoRIF ARCHS4 Predictions

Set type: genes associated with a disease
Resource: https://amp.pharm.mssm.edu/geneshot/

Genes (200):
ABCD1, ACSL1, AGPAT3, AMPD3, ANAPC2, ANPEP, ANXA11, AP5B1, AP5Z1, APH1A, APOL6, ARAP1, ARHGAP27, ARHGAP31, ARHGEF11, ARHGEF2, ARSA, BCL3, C1QC, C1RL, C1S, CAPNS1, CD68, CD81, CEBPB,
CHMP4B, CHPF2, CLCN7, CTDSP1, CTDSP2, CTSA, CTSZ, CYTH1, DHX58, DNM2, ECE1, EFHD2, EHBP1L1, EHD1, EHD4, ELF4, ELL, EMILIN2, EML3, ENG, EPAS1, FBRS, FCGRT, FLII, FOSL2,
FURIN, GAA, GAK, GBP2, GNAI2, GNS, GRAMD1A, GRINA, GRN, H6PD, HCK, HELZ2, HLA-A, ICAM1, IFNGR2, IGF2R, IL10RA, IL13RA1, IL4R, INF2, ISY1-RAB43, ITM2B, KCNQ1, KDM2A, KHNYN,
KLF13, LAMP1, LASP1, LGALS9, LILRB2, LITAF, LRP1, LRP10, MAN2B1, MAP3K11, MAP3K3, MAPKAPK2, METRNL, MGAT1, MGAT4B, MINK1, MLLT6, MOB3C, MOGS, MVP, MYH9, MYO1C, MYO9B, NAGLU, NBL1,
NCOR2, NDST1, NFKB2, NINJ1, NUCB1, OGFR, PACS1, PACSIN2, PARP10, PARP12, PARP14, PFKFB3, PGAP6, PICALM, PIK3R5, PIM3, PLEKHM2, PLEKHO2, PLXNB2, PLXND1, PML, PNPLA6, PPARD, PPP1R12C, PPP1R18,
PRKCD, PSAP, PTPN1, PXDC1, RAB35, RAB5C, RAPGEF1, RELB, RIPK1, RNF19B, RRBP1, RXRA, SBNO2, SDF4, SECTM1, SELENOP, SEPTIN9, SIGLEC1, SIRPA, SLC15A3, SLC38A10, SNX9, SOCS3, SPHK1, SPSB1,
SQOR, SRC, STAT3, STAT6, STK40, SUN2, SUSD6, TAOK2, TAP1, TBC1D2B, TCIRG1, TEP1, TFE3, TGFB1, TGFBR2, TGOLN2, TICAM1, TLN1, TMBIM1, TMEM127, TMEM259, TMEM63B, TNFAIP2, TNFRSF14, TNFRSF1A,
TNFRSF1B, TNIP1, TNS3, TOM1, TPCN1, TRAPPC10, TRIM25, TRIM8, TRIP10, TYK2, TYMP, UNC93B1, UPF1, USF2, VASP, WDR1, WDR81, WDTC1, ZC3H12A, ZDHHC5, ZNF710, ZNF865, ZNFX1, ZSWIM8, ZYX
